CTCF_MCF-7_hg19_5 (part 3 of 3)
Homo sapiens, Harmonizome dataset ENCODE Transcription Factor Binding Site Profiles

Set type: transcription factor binding site profile
Association: gene-transcription factor binding site profile associations by binding of transcription factor near transcription start site of gene in cell line
Measurement: transcription factor DNA-binding by ChIP-seq

Genes, continued:
PHYKPL, TK2, MACROD2-AS1, MAP3K1, MIR548A2, ZC3HAV1, FANCG, ITGB3, CDC50B, GRB2, H3C15, APAF1, UBALD1, HECTD3, TBC1D2, GNAS, BICDL2, NUCB1, PYM1, RPL30, SPATA24, TRIL, SNAR-A1, PSRC1, NPAS2,
COX15, PSMD1, GEMIN4, KIF1B, CYFIP2, MARCHF9, ULK2, UHRF2, FUNDC2, WHRN, DEMA1, ZNRD2, LINC01621, APOA1, MAOA, KITLG, FERMT2, PCBP1, IMPDH2, SAE1, RPP14, MIR3659, GAA, TMED1, ASB9P1,
HCG11, CTHRC1, TMEM272, LTBP4, SLC22A17, LOC730668, RAP2B, OARD1, SPRY1, HBP1, EMC6, PRELID1, FAM171A2, KLRC4, CCDC66, MAF, ZEB1, YTHDF2, NMUR1, ATP6V0E2, MRGPRG-AS1, TMEM52, SNORD111B, CSNK1G2, SLC5A3,
SLC38A5, PUDP, POLR2J2, SNORA10, TDRD12, PDIK1L, LTBP2, EEIG2, PCSK6, CCDC69, MYG1, CLGN, JUN, GDF15, POC1A, LSM4, NUB1, MIRLET7I, SLC18B1, HNRNPK, PNPLA4, THAP8, SNAPC5, BCRP2, DBNDD1,
MRPS18C, GPR142, EFCAB11, C1QA, CKS1B, CLTA, MET, FOLR3, ORAI1, SMAD3, EHD4, CCT2, CNKSR1, KIAA1671, COQ6, WWC3, ARSJ, KCNH8, NDUFAF6, RCOR2, FAM32A, FLT3LG, PPP1R3A, ACTL7B, BYSL,
PLCXD2, ARMH3, DDX21, CD300LB, EEA1, FGF8, AGMAT, FTSJ3, COBLL1, MED14, PTGDS, BBS9, RBM26-AS1, CCT7, SNAP25, PLXNC1, MIR3158-1, TPK1, SLC18A1, RUNDC1, BBIP1, CBL, MRPS6, TAB1, CCDC178,
NT5C1A, SULT6B1, SLC35B2, TPPP3, HLA-L, ZRANB2, ZC2HC1A, BZW1, TTC5, SDHD, DNAH10, LACTB2, UCHL3, RNF6, TAFAZZIN, CPLX3, NAA50, ADAMTS16, OIP5, BRD4, ARRDC3, LRP8, BAG3, ZNF763, CIMIP2C,
PMVK, CRYBB2P1, DNAH11, SMIM13, PARP1, PITPNM1, PSMD5, METTL6, MORF4L1, KMT5C, H4C14, ID1, THAP3, CCNDBP1, RGS10, TFDP1, KLHL20, C15orf61, MCF2L-AS1, PCDH1, SH2D4A, RAB1B, TUBGCP2, CCPG1, WIPF1,
ZNRF2, FPGS, MESP2, KDM2B, MAX, PRIMA1, TERC, TMEM200B, TIGD6, PTP4A2, PTP4A1, CEP192, RPS29, A2ML1, SPAG17, NDUFAF4, TAF12, ANG, MCCC2, TWIST1, FMO5, CDH15, HDAC7, PILRA, ZBED5,
PLK3, SEC14L1, ELF4, CAGE1, ADM, LIMK2, PMEPA1, MIR520C, TXNL4A, FZD5, TOMM22, RNF216P1, TFAM, STK17A, TRMT2A, MFSD12, ATN1, ADIRF, TENM4, DTWD2, MGC72080, NANOS1, MYL6B, SYNDIG1, SETDB2,
WDR81, ZNF593, INSL6, PSTPIP2, TYSND1, ATG16L1, ARHGEF39, IRS4, HEYL, TAGLN, DPP3, LOC439994, DDAH1, NSUN5P2, TOP1P1, SLC4A9, ANKRD18B, SNORD126, THBS3, KRTCAP3, NUDCD2, MIR202, CREBBP, PER2, MGAT5B,
TMEM31, ZNF197, SLC25A40, PPP1R42, MC1R, HSD17B7P2, CCDC150, GALNT12, SFRP4, ZNF584, ST6GALNAC4, FTO, ESD, TP53I11, STX16-NPEPL1, TSR1, H2BC26, FAHD2A, KRT20, PLEKHJ1, IL36R, RPS3, GSTT1, ELP5, ZNF804A,
USB1, NDUFA7, SRCIN1, LCORL, CHN2, SLX1B, LRATD2, FMNL3, LINC02389, DPAGT1, PPP2R5A, HGFAC, CCS, ALG9, LOH12CR2, LTB4R2, SKIL, VWDE, STYK1, NCCRP1, PREB, BLOC1S5-TXNDC5, IDH3B, TLR10, RNF39,
EXD3, EYA1, PDGFRL, MIR548K, ZNF568, CCNA2, PCDHA7, PCSK1, PLK1, PTGES2, SYS1-DBNDD2, CFAP61, PCDHB2, TRA2B, LOC440028, ZYG11A, TSPAN16, MEX3C, LZIC, ATG13, LOC100130950, POLR2G, FAM24B, C12orf75, MIR4687,
TNFRSF13C, CEP104, TYW5, PIGH, ALOX15P1, CR2, PAN3-AS1, KLRC4-KLRK1, CRB2, VAV2, NAMPT, DLL3, CBX3, COPZ2, SLC35A5, NBR2, TMEM65, ZHX1, CACNA2D1, PIGL, ZNF354B, SMAD4, CRYZ, SLC7A1, FSTL5,
ZNF750, HEY1, BPNT1, MATCAP1, TTC7A, TTLL12, CDON, STAM2, MYH9, TCERG1, GPR155, OCIAD2, MTMR3, PRMT5, GPAT2, PRSS50, MRPL17, TBX6, CDHR2, CELSR1, HCK, TIMM44, DTL, METTL8, SYNM,
GNAI1, HYPK, PCDHGC3, SLC30A9, ARHGAP5, ANKLE2, FAM66B, FADS3, PRELP, TRIM4, VAV3, ITM2C, SCN9A, EXOSC3, SPART-AS1, ODC1, RAC3, NEURL4, DPY30, SOD3, FAM226B, SUOX, PLK4, ARL6, MMP11,
VEGFC, MIR4801, INPP5F, LRP5L, BLID, DDX6, BTG2, MIR4520-2, ITPRID2, SDHAF1, TTC9B, ARL15, VPS8, CRISPLD1, RALBP1, FERMT3, CRTC3, NDRG3, SNRPE, SLC25A42, SRSF2, SREBF2, P4HA1, HRK, GRIN2A,
TMEM150C, MON1A, USP14, MIR22HG, IFNAR2, NPTXR, C2CD4A, P3H1, TAF3, WNT7B, PTHLH, LOC339803, BCL6B, LOC440117, IFIT5, GABPA, KCNH4, OVOL2, KAAG1, PDRG1, ARHGAP19, NTRK3, MLPH, GLCCI1, ALDH3B1,
TECTA, ESM1, CXCL1, SLC14A1, SNORD83B, LINC00207, SOST, MMGT1, MTOR, AGAP2, SLC9A1, OXT, PGAP3, ADRB2, CDV3, MOB3A, CA11, TCN2, APP, CST9, UNKL, RET, ARHGAP4, BARHL1, PGLYRP2,
MIR3935, RRP12, CDH13, NRP1, E2F5, UQCR11, ZNF22-AS1, NUAK2, ARID1B, OXSR1, GFOD1, GGA1, STBD1, RALGAPA2, PHOSPHO2-KLHL23, MIR1250, TSKS, CDR2L, FCGR1BP, SNORD95, SOS1, DYRK2, PPFIBP1, VSX1, POLR3B,
BRD7, VPS37A, C9orf163, CHP1, WBP2, B4GALT6, HSPH1, ZEB1-AS1, CCDC97, LOC100287846, MIR4522, CCNYL1, ITGA2, TRIM16, SRFBP1, IQSEC3, TELO2, NUDCD3, ADNP, USO1, GGT3P, LNPEP, PLAGL2, MIR3189, FAM220A,
NPPA-AS1, CRACDL, MRAS, NKRF, SPATA17, SLC9D1, SETD7, SMIM19, FKBP4, CREBZF, HBQ1, LGI2, NUP205, ZNF438, SERPINE2, TMEM132A, SAA3P, SCO1, MTNAP1, PRPH, ITGA3, HOTTIP, HSP90AB1, ATP5MC3, PRR15,
MIR4521, WDR74, DUSP10, FAM217B, CAPN13, KHDC1L, MYH16, KISS1R, MRPL54, GLIPR1L1, NDUFB3, NDRG4, ZNF346, CASK, RPL10A, CFAP418, ALKBH1, SNHG7, PSEN2, TFEB, HMMR, POLR3G, UIMC1, ZNF791, MNMIP1,
HOXB2, C3orf36, OR13H1, SPG11, NFKBIL1, ATP6V0D1, KLHL27, SLC28A2, ATP6V1A, ZNF319, TANGO6, TP53I3, BMF, LETM2, SMYD5, STAT3, RASGRP1, SCAMP3, KLF16, MLF2, SCGB1C1, SLC6A2, C15orf40, NFS1, TPBG,
EPO, UBE2Q2, TMEM260, FNDC8, FUBP1, PDE11A, SNAR-I, TMC4, COL22A1, BOD1L1, SNORD101, TTLL1, MIR4678, SPAST, RNF220, POLR2H, RGPD5, PPT1, DDHD2, RPIA, NDUFA8, SEC31A, MIR203A, BACH2, POU2F1,
LRRC3, KIF21A, PON3, CNPY1, IAH1, LOC729966, HOXD8, SH2B3, LOC100507140, ANKRD20A5P, CBLN2, SEPTIN11, GALNT18, ABCD1, ACE, C1GALT1, AQP7, HDAC9, OSBPL1A, ADRA2C, GAD1, MUCL3, JMY, H2AC21, RIGI,
LCTL, HIBADH, DCAF15, BEND6, REX1BD, NDUFA6, PSG2, ATP5F1D, CPNE2, FAHD2B, SNORD100, AZI2, TARS3, SMIM12, LRRC37A3, ARHGAP24, ABTB2, HDAC1, SENP3, XKR9, KLC3, RUSC2, PCDHGA12, NEURL1B, MSRB1,
RPS6KA6, OSBPL6, TADA2B, RPL36A, CADM2, RABIF, MRPL55, UBQLN2, PCSK2, SDC1, B3GNT2, LLGL2, MIR1224, GNPAT, MOB3B, ESRP1, DRC2, PRNT, CAMLG, ANXA7, ZFP91-CNTF, STAMBPL1, TRAF6, NPRL2, ANKRD19P,
QRICH1, CIITA, D2HGDH, LOC100132111, CCDC71L, MTX2, NTAQ1, MC3R, MPV17, RASIP1, FGF18, RPL23AP82, UBE2G1, URM1, MPND, FBXO6, SUB1, IKZF3, GDF7, RAPGEF6, ENTPD3-AS1, THAP10, GAB2, OR4S1, MIR618,
RAB30, KIF13A, TATDN1, IL6R, OTULIN, TFF1, DSTN, CIZ1, TSR2, SEC22C, SRI, RNU5D-1, INTS6L, EOGT, ZDHHC18, RTN4RL1, BICD2, ARHGAP27, MIR638, ADISSP, USP13, MORF4L2, ALAD, TMEM232, KLF6,
ARF4, GARIN2, LOC100133286, CCN3, ADRA1B, ADRA1D, PNRC2, GGH, TLE5, ZNF442, ZNF322, CFAP69, SLC22A23, LOC100505549, H3-3B, PNRC1, BBOX1, ZNF783, HDDC3, BDNF, SP9, CCL13, ZNF843, KCTD8, ARHGAP5-AS1,
ODAD4, CHD1L, KCNB1, HTR7, PPP2R2A, ZYX, GRN, GRIK3, MRPS7, CHAF1A, STK25, RGS3, ZNHIT2, C19orf12, ZC3H10, MAP4K5, SNAR-A10, NTSR1, EPHA10, LOC642852, CCDC163, TSKU, CSPP1, DMRTA1, CELF5,
ASAP3, BHLHE40, ARL6IP6, EMID1, BMP2K, TESMIN, PRPF40A, MIR3130-2, PDCL3, LONRF2, RPUSD2, MIR9-2HG, TRAPPC10, TRIB3, NBL1, GPAT4, CAST, TMBIM6, SOCS1, PYGB, SCNN1G, TUBG1, FBXO48, TMEM41B, NOTCH2NLA,
QPCTL, GALNS, NKAIN2, MBD3, ADGRF3, NXPH1, MEAF6, RFPL3, LYPD6B, CXCR1, KRT85, NEK1, SLC35E2B, CORT, GOLIM4, BDP1, ANK3, ARIH1, CDKL4, QTGAL, H2AC18, AFMID, ANO6, PPP1R3D, LRRC46,
ABHD18, ASIC1, DAB1, MAP2K2, MIR101-1, GPR176, ZNF627, B3GALNT1, CCDC39, FAM215A, FLJ42351, MIR125B1, SNAPC4, SLC25A45, PLS1, ZNF430, DHTKD1, GSAP, PCDHB9, SLC25A22, RAB11A, CLYBL, GAPVD1, MAN2A1, PXT1,
PTPRU, TMEM128, CBLC, RBFA, UBE2N, ZNF425, MOGS, TBC1D21, CFP, SLC6A9, SCUBE2, FAM151B, SCARNA16, SPTLC3, ZNF341, CEP152, GPRC5A, NAPA, LOC81691, FAF1, MLLT10P1, RALYL, FOXM1, GRIA2, HEATR6,
TLCD4-RWDD3, HSP90AA1, PRLR, TSHR, MMACHC, ACER2, COPS9, ACHE, WARS1, FXR2, FXN, TJP1, TMOD4, TTC9, IL12A, NFKB1, DHPS, SAA2-SAA4, MAP3K12, SELENOI, OR2T1, MIR3200, TPT1, TYW1B, RAB18,
SNHG20, PKIG, IRS1, WWTR1-AS1, LMBR1L, TWSG1, ST8SIA1, IFT27, DRAXIN, RAB11FIP3, HAX1, GDF5, SEMA3F, PPP1R9A, THAP9, RXRA, PUM2, TMEM86A, FGFR1, HMGCS1, HSF2, ENKD1, SLC9A2, SUGT1, LAPTM4B,
MIR1238, MIR4440, ZSCAN21, TEF, GPBAR1, SEBOX, IGF2, ACVR2B, ELAC2, MICAL2, ELN, ARF5, FITM2, THRAP3, TMEM105, TXNRD3, CRH, FKBP10, ROR1, TAF5, VSIR, HUNK, BRWD1, NELFA, NOMO3,
TPM1, LINC00226, MDH2, SLC35D3, SLC2A11, GLTPD2, NAP1L1, MVP, TIMM22, SNORA74B, ACTR3C, WNT4, ITLN2, GJB4, SAT1, MIR4754, MAFG, TMEM82, PSMD3, MORC4, UBE4B, MED29, GNAT1, LOC148413, CACNA1H,
CCNI2, SNX3, LIN52, KHDRBS3, TMEM64, CPSF1, PPA1, OXGR1, ECEL1P2, KLHL3, LINC00240, RGPD6, HAS3, BIK, GFER, ABLIM3, HEBP2, SH3GLB2, LTBP1, MRPS28, ZNF274, GOLGA7B, FUZ, PIWIL3, PTEN,
STARD10, SNRNP35, NRG3, DUSP2, JAM2, LRIG1, AP4B1, PRDX4, OR1E2, VPS25, PEX26, RPL10, GTPBP10, MIR3146, MLH1, KLHL26, TLCD1, TSPAN33, YBX1, CAMK2B, MAGEH1, MIR4787, MAPK8IP3, TMEM131L, ALDH9A1,
MSL3, HADHB, SOX18, MADCAM1, PMS2P4, ABCA1, ZNF684, RTCB, TMEM150A, BMPR2, PCBP2, NPR1, AP1S2, HOXA13, TBPL1, HES1, AZIN1, SYNGAP1, SCGB2A2, GREB1, NFAT5, ASCL1, ZDHHC13, STK35, MYO1D,
FBXL13, UBE2Q2P1, MIR4436A, TNS2, C11orf16, ZW10, POLR3K, PRECSIT, ARL6IP1, SNORA44, INAVA, H4C13, TOMM6, ZFAND4, MYO19, RAD1, MIR4652, NFE2L2, LMOD3, CDC42BPA, SNORA24, SLX1B-SULT1A4, PYGO1, CAPZA2, TPPP,
TBX2, ZNF691, LMBR1, SRSF10, ERBB2, WDR26, CGNL1, BOLA3-DT, CNOT10, KCTD16, CA14, ANKRD31, ERI1, CIB2, ZNF566, SPEF2, MVD, ADAMTS3, ZNF432, ERC2, SEPT5-GP1BB, MAN1C1, DCBLD1, OR4N5, MIR646HG,
NMT2, MAPK3, ZNF268, PSMC5, PIK3CA, TAFA4, SF3A3, LAPTM4A, NLRX1, SOCS2, VWCE, MIR3193, EXOC2, DNAJC16, SAAL1, ZBTB45, INO80C, TMC7, EXOSC8, MRGPRX4, CMTR1, MIR4291, PACRGL, SETD2, METTL23,
POLQ, GMPPA, RBM45, EML6, TMEM192, MROH8, ADSS2, BAK1, NHEJ1, ZCCHC9, RIC8B, LOC113230, GPR88, GSTA2, POM121L2, ATF7IP, SLC60A1, IGFBP3, NYAP1, LRRC8C, MINAR1, TTC14, LCN2, IFRD2, LIG1,
CCDC175, DESI1, KCNK6, BEND3, RRP8, MIR3940, MAGED1, MAMDC4, USP3, JAG2, GPR68, TOR1AIP1, MIR4655, COMTD1, DCTN6, VEZF1, AHI1, FMNL2, FAM169A, VIRMA, PANK1, FAN1, NAT10, MGAT4A, TPRG1L,
INTS14, PCCB, MIR1252, NPDC1, TEAD3, TLR2, LZTS2, CLIC4, DDX3X, ADAMTS14, HLA-E, XRCC5, SRSF9, EAF2, HERC5, LASP1, COXFA4L3, BCS1L, TLE3, APOD, PCBD2, WWC1, GPR39, MAGEA8, TNFAIP8,
FBXO7, PTGFRN, MIR3917, LOC100506746, UCKL1, LDAF1, RPS6KA5, PRRT1, HIP1R, ALG5, RAB32, MIR541, ARRDC1-AS1, TMEM167B, PROC, HSCB, SETD1A, NDRG1, FOXO1, C9orf40, PDLIM1, CSNK2A2, PDGFRA, KIF14, ECE2,
LOC646903, HSD17B12, YKT6, SAMD1, C3orf80, CEP135, E2F3, APLF, ATP1B1, MYL12A, DEPTOR, CPLX2, NKAP, C21orf58, MIR1306, PROSER1, MND1, TAF1C, MIR26A1, BRF2, PTPN13, CD22, DFFB, CXCL12, DNAAF3,
ZNF324, LOC389247, PXN, AGPAT5, CARMIL2, GABARAP, MORN4, ASCL2, B3GNT8, CCDC88C, NES, ABHD13, ATOH7, CIART, MXI1, MIR762, MIR3661, ZNF251, BTN2A3P, PTPRCAP, MIR22, KATNA1, CALCRL, ALDH1A2, GNAO1-AS1,
UBR5, PIR, ZNF775, AAA1, ENO1, ZNF367, COG3, PRMT6, SNW1, CDAN1, FOSB, EXOSC1, NUDT4B, RGS9, ARPC5, SNX15, DHRS4, MIR3124, ENO1-AS1, LINC00652, ZNF551, SYNGR1, PROCA1, GUSBP2, C10orf95,
LINC00239, FAF2, RNF146, SLC35E4, VDAC1, SNAI1, MINK1, DAB2, KCNQ3, PAK6, SH3RF1, LOC284837, TPD52L1, ZBTB39, CKLF, ZNRF2P2, MYNN, KLHL11, WIPF2, KLHL21, PSMB7, PHLDA3, SLC12A9, LOC284009, VCF2,
CELSR3, LINC02875, DPH7, AGAP1, ZNF572, WDR62, PGM2L1, DENND1B, MTX1, XTBD1, TAF1D, HOMEZ, METAP1, COX8A, SRSF11, RAB24, SPIN2B, WNT1, AGBL2, INSM2, BPTF, GKAP1, RBM25, SPTB, MRPS27,
GCA, CDKN2D, LMAN2L, REXO2, SEC13, FAM218A, NDUFS6, LOC100507557, DNAJA4, CDK2AP1, PCDHB13, CCDC80, POLG2, PCDHB3, CMPK1, LRRC42, H4C15, PRAME, CALR3, ASTL, PSG10P, EOMES, CDK11B, RCCD1, PCIF1,
FUT8, GPRASP1, KCNS3, CGB1, FRMD3, FST, CASP2, BOLL, IRX5, PLEKHA3, C10orf90, SNAR-A3, POC1B, PIK3R1, MYL6, SNORD33, ATP7A, ACTR1B, RRBP1, TRPS1, HNRNPD, NLRP6, TACR3, RPL7, NDUFV2,
PPARG, DIAPH2, KCNJ2, NMRK1, RBM46, INGX, DHRS4L1, ZNF354A, ROR2, LSR, NTHL1, OPN3, MTMR6, GPER1, XXYLT1, DLEU1, ORC6, HOXC6, TANC1, PCP4, CDC40, KLKP1, TMEM121, TRIP10, EIF2B2,
ZNF184, FAM13B, CCNB1, MINDY1, LAMC2, OTULINL, RNF144A, NHSL2, MIOX, KIF6, CIMAP3, ELL2, YTHDC2, KIAA1328, S100A1, DGKA, SCGB2A1, KCNJ5-AS1, F2RL1, NSUN2, DNAJC15, SNTA1, AVPR1A, NR2F2, LINC00612,
ELOVL4, C12orf42, AGA, FOXA3, MRPL45, ARHGAP21, SWAP70, GMIP, TEDC1, FAM227B, TIPE2, APBA3, RGL2, AP5M1, ZNF546, TMEM161A, SLC7A2, CLIP1, PAX2, LKAAEAR1, ABCB8, CLU, SYN1, ZNRF1, DZIP1L,
SYNE2, MAP2K1, KCNK9, B3GALT5-AS1, H1-10, SNORA52, LOC100130093, ITGAE, ARL2, LARP1B, RPL11, NOP53, FBXW5, CC2D2B, TONSL, POLR2I, PSMD13, ANKRD20A8P, PBLD, BECN1, WDHD1, KYAT1, COPS7B, TTLL11, RPL10L,
GPALPP1, UNC45A, SCARB1, YARS2, LINC02716, TLN1, BMP1, EFCAB12, YDJC, STING1, ABHD3, TRPC7, UBP1, LOC100505478, RPL35, BOLA2B, MIS18BP1, KMT2D, EPN2, MIR4794, PIGZ, FRG1BP, SEMA6B, FBXO43, HOOK1,
PIR-FIGF, FLJ21408, SEZ6L, NPR2, EGFLAM, VSIG10L, ZZZ3, BICDL3P, ALG10, RSKR, SFTPA2, ATXN7L1, PRRC2C, MICAL1, TRAPPC5, PRSS36, GALNTL6, MTF2, LEO1, CSDE1, PPP4R3B, IFFO1, CCNB2, HNRNPA3, OLFML2A,
POMP, PCDHB5, SPECC1L, CBLL1, CALCOCO2, MRPL11, ITGA8, LOC728554, TMEM201, ITPR2, ILDR2, MIR4647, EGR3, SLC25A51, SNORA37, LOC286190, WDR38, FAM204A, TMEM107, DOC2B, SLC13A2, MITD1, PARVA, SAMD15, POLR2A,
PTPN11, VOPP1, KCNJ5, AMFR, ABHD8, JRK, KLHL22, STRA8, FAM234A, CHRNA5, PLA2G3, ANKRD17, TMEM63A, LIN54, METTL9, PDE8A, INTS15, FUCA2, CDC34, MIR3155A, TAF15, TBCA, KLHL42, ANKRD34C, TMEM109,
PPP1R14D, MADD, CFL1P1, MUC1, LINC00475, MIR3191, TLR1, TEC, ANKRD26, KCNK5, KCNA1, TBC1D9, HMOX2, EIF3C, H4C16, NTSR2, MIPOL1, UTP3, VWA5B2, RGMB, MIR155, AIRIM, MTRES1, CCDC127, NEBL,
CPZ, LRRC8B, TRAPPC4, SEC22A, TMEM230, SACK1H, FOS, CILP, ZNF675, MT2A, LARP6, MIR345, NCMAP, CLUHP3, VTRNA1-3, PCGF6, CCDC142, TOX3, SH3GLB1, SLC12A2, MARCKS, FBXO33, WNK1, VWA3B, MAP3K14,
VPS36, TPR, CNEP1R1, TMEM237, DYNLL1, OAS3, DENND1C, TMEM106C, MIR143, ZNF670-ZNF695, GNA14, STK32B, MIR3622A, SNORD75, PRKAG2, H4C4, GOLT1A, RPL22L1, EIF4ENIF1, VPS4A, FAM120AOS, EYA4, POLE, LOC100506023, KCNB2,
GBA1, CFTR, NADK2, ASRGL1, TCEAL1, BKGD, PRPF38A, LOC148696, BRCA1, HIPK1, SLC34A1, HS3ST5, NXNL2, GATAD2B, TMEM44, EPHB1, SKIC3, ELF3, BRD3, SNORD42B, LPCAT4, CCDC34, ESR1, UBE2F-SCLY, CEBPE,
RPL15, ST13P4, CDH1, CNTNAP1, LARP7, MIR375, RPS6KA1, GNPDA1, MLKL, RPS2, C12orf57, SLC31A2, PLEKHG4, TSACC, GARIN1A, SNORA80B, DEPP1, CALHM6, WSCD1, LOC100190940, CMTM3, MAML3, TTC1, DCAF6, PEX7,
PI4K2A, SLC25A5-AS1, MCM3AP-AS1, C18orf54, GLI1, FGF13, ZNF778, PLBD2, DIS3L, MIR3656, GDI2, CNOT6L, MIDN, LOC389765, DVL1, CCDC42, SOHLH1, MYO5B, TAS2R38, CD38, PAX9, PCNX1, ZFX, CTSO, SYAP1,
CDS2, CRK, PAPOLA, RPS28, PCDHGB1, SNAR-A4, PRTFDC1, ZCCHC3, TMA16, CXXC1, WHAMMP3, NT5DC2, GDPD1, KIF9, BMP2, SPATS2, CCDC73, MIR4785, NDFIP1, ING5, COCH, RNF215, SNORA13, NPC1, SMAD2,
BASP1-AS1, FKBP11, SUSD6, KANK2, COG8, TP53BP2, LNX1, TNFRSF10C, UBE2T, GLRA1, POGLUT1, DHX29, DOCK4, VMA22, MYO7A, NAA80, FKBP8, ZNF804B, DESI2, LRRC49, ATXN7L3B, TNFRSF21, ATP10D, DUSP9, MIR3074,
RWDD1, IL6ST, TMX1, SNORA60, APOL2, PRR18, LOC145783, UTP14C, TLE4, RANBP9, MTFR1, STEAP2, HROB, GFM2, ASB12, ESPN, SNRNP25, PRR21, ZNF785, SLC25A36, CTNNA2, TBC1D10B, MESP1, NQO2, DEDD2,
CIT, GH1, PRKD1, MS4A8, AGO2, CLPB, PRSS27, ZNF585A, ERMN, RAD51C, DNAJC9, UBXN6, TTC28-AS1, AP4E1, DUSP11, IER3, PEX10, KRABD3, DIP2A, VPS18, H2AC4, MS4A15, ASF1B, AMPD3, TMEM39B,
UBA6, MIR4434, ZC3H13, UTP25, TCF7L1, PTMS, GJC1, SNORA61, RHOQ, PPM1G, CMPK2, ITPKB, HIC1, ANKRD20A2P, FAM225A, MOB1B, GREB1L, MIR3939, MYO1B, CADPS, SLITRK5, MIR4290, NSMCE4A, TMEM231, MIR3663,
ANKRD28, SNHG5, TARBP1, GBE1, KCTD18, SPRYD7, C5orf22, CTTNBP2NL, USP48, PJVK, ADRM1, LOC100288748, FCHO2, PEX2, ACKR3, EMSY, OCRL, AK9, LIN7B, MAP3K13, SPRYD4, NIPAL3, PRKAG1, DEFB1, CES3,
OR2A7, DSN1, SNTG1, HDLBP, FASN, KYNU, CWC27, COL1A2, MIR92B, KIRREL3-AS3, RILPL1, ZNF34, RERE, ZDHHC5, NCDN, SLAIN1, TBC1D9B, PEX5, SRGAP3, MIR126, SMIM8, CPAP, ZDHHC12, STX8, NR4A1,
GJC3, PIGN, CD58, DNAJC1, TMEM205, ELAVL4, NBN, RFXAP, KIAA0040, GP2, THOC1, MAML2, MEST, MRPL10, SPECC1, ACTL10, SEC62, TSC22D3, ARMC10, TBC1D4, UNC5CL, FER, ENTREP1, SHOC2, TRIO,
PIM1, LOC646762, HEBP1, LGALS3BP, ZFYVE9, ATG2B, MIR4677, RPS6KA2, RNF126, CNTFR, OR2A4, WNT10B, GGPS1, ANKRD39, FAIM, KMT2E, CCSER1, LAP3, STK4, CDKN1C, NPFF, ADAP1, LHFPL7, ZNF639, MIR4643,
RP9P, CAPN7, LRCH1, BAIAP2, MICALL1, TRIM8, LSS, CASTOR3P, NCF4, NDE1, SLC22A25, LOC100268168, GALNT10, PPIC, DNMT3A, FANCI, TSSK3, MIEN1, EID2, VTN, ZNF221, BIRC7, ACKR1, ABCC5, CEP43,
SAMD14, FZD3, LOC100132352, PRDM10-DT, ZNF112, FNTB, ABCC10, PNISR, COG2, MAGIX, AXIN1, FSCB, ZNF134, MANEAL, RGMA, PLK2, DDX18, PMPCB, ZNF436, PRPF6, MIR369, AGBL1, C1orf50, N4BP2L2, NCOA2,
CSRNP1, BHLHE41, TEKT4, RPL36AL, SLC10A2, MIR4739, URB1-DT, FGF9, C1QC, BAG2, TMEM95, UBTF, BNIP1, SLC6A4, POP7, NRDE2, LINC00115, ATG2A, DNPEP, ALS2CL, SEC61A2, SNORD83A, MRGPRG, MSX2, AAMDC,
SLFNL1, ALOX12P2, L3HYPDH, CNIH3, RPF1, CDC50CP, COMMD2, SNORA17B, MCOLN3, MYH10, ACSL3, TGIF2, GLUD2, OS9, SEPTIN7P2, PCDHAC1, CBX4, REEP5, USP47, ZNF79, SLC5A10, HBEGF, STX16, PANK3, FOXK1,
FZD8, LXN, IKBKB, LRRTM4, SKIC8, ARL4C, RBM38, AJUBA, GGNBP1, RAD51AP2, PGLYRP4, PEX1, PHETA2, ARL3, PRKCE, BRAT1, HECTD1, ELFN1, MRPL16, PARL, MIR635, SECISBP2, ABCC4, C8G, GAS2L1,
RAD9B, SPOPL, MGC12916, WFDC2, PES1, NME3, IRAK4, CXADR, PTPN9, VTI1A, NALF2, AADAT, COX7A2L, LOXL1, LOC100270804, PSG7, SYT7, MIX23, GRB14, EIF3J, HEPACAM2, SAXO5, COLCA1, RASSF3, MAT1A,
MTDH, LCN10, TSEN54, DSCAM-AS1, ACADVL, RSAD1, ATP6V1C1, CKLF-CMTM1, SOCS4, STAMBP, ZNF805, LOC283299, UQCRQ, CNNM1, PCOTH, RANBP10, RASGRP2, GOT2, MARVELD1, ASAP1-IT1, RNF2, S100P, MIR193A, PAFAH1B2, TAX1BP3,
NIBAN2, EIF4E3, LOC155060, CADPS2, ZNF808, LRRC34, ZAR1L, STT3B, CDKN2C, ESAM, ZNF365, LRIF1, IGSF9, CAB39L, PTPRF, MANF, HMGN3, ACAN, PNOC, CCNJL, PCOLCE, FKBP1A-SDCBP2, MIR4513, U2AF1L4, NEDD4L,
POLR1G, PLEKHA8P1, CXCR3, LRRC15, SLC66A1LP, MIR4709, GJA10, OSTF1, VEGFA, ZNF767P, PNPLA7, FYTTD1, CDK11A, TFPI2, HAPLN2, ADAMTSL2, ARHGEF16, LPCAT3, BNIP3, ZNF697, ADAM22, ADAMTS1, LOC100287042, SLC20A1, MKX,
ZFP14, GPR173, PFKL, MIR4686, OXR1, PCDHA6, DEK, APCDD1, RXFP3, KCNG3, HECTD2, RBM48, COL20A1, GOSR1, SNORD115-48, ZNF385A, EPHB2, SRPX, ZDHHC16, MC5R, COPS5, REST, CCDC180, ELMOD2, SLCO4A1,
CDC37, FBXO32, GRID2, SLC8A3, LINC01588, BRD8, MORC2-AS1, MIR4761, ZMIZ1, ATP13A1, EPHB3, MAPK9, AOC2, RAET1E, ACTA2, LOC646938, DDB2, SLC22A11, KLHL15, ETFDH, ADAM17, EIF2D, ZNF737, PSORS1C2, LINC01550,
SNORD104, KCNC3, FAM184A, SLC28A1, MIER3, C10orf120, TRMT13, CAP1, PENK, H19, ATP5ME, ATP2A3, TWF2, PTPN6, TBCC, FNBP1L, COG5, ELL, PIP5K1C, FCN3, EIF5B, OR4N4, LINC02908, SMAD7, TMEM123,
ZNF704, SAMD4A, ZXDA, CCL8, ABHD4, ARID2, ST8SIA6, SDHA, PCDHGA2, ANKRD10, NUDT7, LINC00323, ZNF836, MAPK7, PCGF5, TCN1, MARVELD2, TCP11, EPB42, AHSA2P, PLPP3, ATXN3, RASGEF1C, EXT2, BEST4,
MTMR10, BHMT, CIAO2A, TGM2, KCTD6, ATP8B3, BRI3BP, SANBR, SH2D6, ZNF555, BRPF1, FBXO38, KLHDC2, ERCC6, SLC37A4, SLC38A2, TTPAL, EIF2B4, SPAG1, ELOVL2, MIR4767, RO60, LPXN, SERPIND1, TMEM168,
ERC1, TMTC2, KLF14, PCDHA2, AREG, FOXD2, LCE1A, NCOR1, TMPRSS13, AFTPH, TMEM208, HDAC2, PAQR4, ZNF544, LILRA5, ATP6V1D, DNM2, SLC6A8, CASD1, CPNE8, AP3S1, SLC25A23, DALRD3, LAMTOR2, MAP2,
PTTG1IP, PSMB4, ZNF10, FXYD7, CDK9, SLC23A2, CDKN2A, H3-5, ERBB4, ST3GAL5, IKBKE, RRP1, CA13, RMDN1, ANKRD52, DYNLT2, CCDC144A, TMED3, CEACAM3, VPS26A, PFKFB4, TDP1, KCNJ18, PPP4C, MTREX,
ARID5B, STAT1, TMEM116, TTC21B, MIR3911, PRDM10, DHFR, TMSB15A, SH2B1, ZNF70, GLTP, MRPL38, SMNDC1, ACADL, IGFLR1, METTL26, UGP2, LOC100652770, ADGRB3, RGS4, UBE3A, MIR602, C1GALT1C1, AKR1C2, SERINC1,
CERCAM, IRAK2, SULT2B1, SNAI2, EFR3B, SOX3, QTMAN, SLC35E2A, CASP6, CORO2A, CATSPERG, VNN3P, C2CD4D, RSU1, THAP5, UBXN4, CYB561, ANKRD46, ELP6, ERMARD, HECW2, NOL4L, VLDLR, ZNF20, ATP8A2,
MIR3199-2, RASSF6, RBM47, HINT3, ENTREP2, LOC100128993, FAM110C, CMTM4, RNF24, MPPED2, COIL, MECOM, TLR6, ZNF787, EDN1, SSNA1, SBDS, HLCS, MDP1, IQCE, H3C14, PSMA3, PURA, MLLT10, MIR4262,
DAZAP1, RNF139, HSD11B2, ATP2B4, KHNYN, FAM43A, CNOT4, MCM3AP, TYW2, MACROD1, LINC02210, PHF13, RPS4X, FOXD3, TOM1L1, MESD, NF2, ARB2A, DNM1, BACC1, PCDHA11, PTPRS, TBC1D25, SURF2, RDH11,
COG6, HMGCR, PRKCD, ARFGEF2, RIN1, CNTN4, PSD3, EXTL3, IBTK, MIR4520-1, ZNF589, DENND5B, PCDHGB4, ZSCAN32, TSPOAP1, UNK, CRELD1, CSHL1, MIR3622B, IRX2, SPTLC2, WNT11, SSBP4, WRAP73, PPARD,
VTRNA1-1, GSTA1, RADIL, PGRMC2, TRPC4, PTK2, MINPP1, PWP1, ALDH7A1, PSENEN, LINC01600, RPRML, MMP16, TCEA2, HAUS3, CLMN, GTF2H2C, KCTD11, NAAA, ATP6V0CP3, MZF1, PRPF18, TRPV2, ZNF768, EVI5L,
C1orf122, LOC645513, PKHD1, SNAR-G2, CERK, STXBP1, TIPRL, TLL1, WDR19, PYGO2, IL9, WDR41, CCDC83, MCFD2, NFKBIE, HLA-H, DMXL2, SAXO6, MIR21, UPF3A, RPS3A, POLR2D, SIK1, C4orf46, GAREM2,
RALGAPB, OR1G1, USP22, FGF1, KCNJ11, ANKIB1
